Organism: Rattus norvegicus
Source: Gene Ontology annotations
Aspect: biological process
Evidence codes: IEA electronic annotation; ISO sequence orthology

Genes annotated directly (1):
- Il17f (interleukin 17F): involved in, IEA; ISO

Further genes annotated to more specific terms (14):
Rig1 Il23a Il1b Il18 Cd84 Camp Il17d Isl1 Il12b Paep Syk Card9 Fcer1a Tlr9

GO term: regulation of granulocyte macrophage colony-stimulating factor production
Any process that modulates the frequency, rate, or extent of granulocyte macrophage colony-stimulating factor production.
Identifier: GO:0032645
Synonyms: regulation of GM-CSF production; regulation of granulocyte macrophage colony stimulating factor production
Parent terms: is a regulation of cytokine production; is a regulation of protein metabolic process
Regulates: regulates granulocyte macrophage colony-stimulating factor production
Child terms with annotated genes: negative regulation of granulocyte macrophage colony-stimulating factor production (1); positive regulation of granulocyte macrophage colony-stimulating factor production (13)
